microRNA set: mCRD-mediated mRNA stability complex (GO:0106002)
Species: Homo sapiens
Database: miEAA, GO Annotations indirect mature

microRNAs (236):
hsa-miR-656-3p, hsa-miR-425-5p, hsa-miR-548aa, hsa-miR-3928-3p, hsa-miR-7-1-3p, hsa-miR-1256, hsa-miR-548b-5p, hsa-miR-423-3p, hsa-miR-4252, hsa-miR-548i, hsa-miR-10b-5p, hsa-miR-548bb-5p, hsa-miR-4537, hsa-miR-3978, hsa-miR-642a-3p, hsa-miR-548ah-3p, hsa-miR-548ab, hsa-miR-3915, hsa-miR-4502, hsa-miR-548at-3p, hsa-miR-8063, hsa-miR-363-3p, hsa-miR-548y, hsa-miR-3121-3p, hsa-miR-3124-3p,
hsa-miR-190a-5p, hsa-miR-543, hsa-miR-891b, hsa-miR-548ac, hsa-miR-520g-3p, hsa-miR-548aj-3p, hsa-miR-208a-5p, hsa-miR-548ap-3p, hsa-miR-6810-5p, hsa-miR-519c-3p, hsa-miR-548ay-3p, hsa-miR-5588-5p, hsa-miR-6826-5p, hsa-miR-3646, hsa-miR-651-3p, hsa-miR-519b-3p, hsa-miR-10a-5p, hsa-miR-760, hsa-miR-18a-3p, hsa-miR-6763-5p, hsa-miR-200c-5p, hsa-miR-3605-5p, hsa-miR-200b-3p, hsa-miR-548as-3p, hsa-miR-642b-3p,
hsa-miR-197-3p, hsa-miR-25-3p, hsa-miR-34c-5p, hsa-miR-320b, hsa-miR-4705, hsa-miR-8485, hsa-miR-550a-3p, hsa-miR-17-3p, hsa-miR-200c-3p, hsa-miR-16-5p, hsa-miR-320c, hsa-miR-548t-3p, hsa-miR-20b-5p, hsa-miR-410-3p, hsa-miR-485-5p, hsa-miR-1267, hsa-miR-631, hsa-miR-30a-5p, hsa-miR-2110, hsa-miR-6124, hsa-miR-6499-3p, hsa-miR-3147, hsa-miR-3972, hsa-miR-23a-3p, hsa-miR-548h-3p,
hsa-miR-559, hsa-miR-519a-3p, hsa-miR-93-5p, hsa-miR-4425, hsa-miR-3143, hsa-miR-92b-3p, hsa-miR-4743-3p, hsa-miR-4689, hsa-miR-548a-5p, hsa-miR-1202, hsa-miR-802, hsa-miR-3150a-3p, hsa-miR-409-3p, hsa-miR-1301-3p, hsa-miR-26b-5p, hsa-miR-320d, hsa-miR-548am-5p, hsa-miR-1227-3p, hsa-miR-548t-5p, hsa-miR-7158-5p, hsa-miR-5006-5p, hsa-miR-542-3p, hsa-miR-6835-3p, hsa-miR-548ax, hsa-miR-494-3p,
hsa-miR-548o-5p, hsa-miR-2467-3p, hsa-miR-548ae-3p, hsa-miR-936, hsa-miR-222-3p, hsa-miR-570-3p, hsa-miR-548ak, hsa-miR-125b-5p, hsa-miR-4504, hsa-miR-3180-5p, hsa-miR-3613-3p, hsa-miR-1185-5p, hsa-miR-5582-3p, hsa-miR-2054, hsa-miR-375-3p, hsa-miR-423-5p, hsa-miR-221-5p, hsa-miR-192-5p, hsa-miR-7978, hsa-miR-204-5p, hsa-miR-7156-3p, hsa-miR-449c-3p, hsa-miR-548d-3p, hsa-miR-4789-3p, hsa-miR-18b-3p,
hsa-miR-20a-5p, hsa-miR-3679-5p, hsa-miR-149-5p, hsa-miR-548au-5p, hsa-miR-488-5p, hsa-miR-190b-5p, hsa-miR-96-3p, hsa-miR-7-2-3p, hsa-miR-3661, hsa-miR-6854-5p, hsa-miR-221-3p, hsa-miR-1-3p, hsa-miR-148b-3p, hsa-miR-3973, hsa-miR-520a-5p, hsa-miR-137-3p, hsa-miR-1295a, hsa-miR-6857-5p, hsa-miR-5680, hsa-miR-519d-3p, hsa-miR-3927-3p, hsa-miR-548aq-3p, hsa-miR-141-3p, hsa-miR-548am-3p, hsa-miR-181a-5p,
hsa-miR-23b-3p, hsa-miR-4694-3p, hsa-miR-219b-5p, hsa-miR-8088, hsa-miR-208b-5p, hsa-miR-548ar-5p, hsa-miR-548h-5p, hsa-miR-1229-3p, hsa-miR-548ad-5p, hsa-miR-548j-3p, hsa-miR-15a-5p, hsa-miR-32-5p, hsa-miR-340-5p, hsa-miR-548d-5p, hsa-miR-106a-5p, hsa-miR-4450, hsa-miR-101-5p, hsa-miR-326, hsa-miR-432-5p, hsa-miR-548bb-3p, hsa-miR-548aq-5p, hsa-miR-30c-5p, hsa-miR-548x-3p, hsa-miR-3684, hsa-miR-600,
hsa-miR-548ap-5p, hsa-miR-15b-5p, hsa-miR-6782-3p, hsa-miR-4799-3p, hsa-miR-4422, hsa-miR-8073, hsa-miR-4307, hsa-miR-548az-5p, hsa-miR-888-3p, hsa-miR-193b-3p, hsa-miR-526b-5p, hsa-miR-3688-3p, hsa-miR-376a-5p, hsa-miR-548c-5p, hsa-miR-548as-5p, hsa-miR-1224-5p, hsa-miR-4720-5p, hsa-miR-7705, hsa-miR-561-3p, hsa-miR-510-3p, hsa-miR-29a-3p, hsa-miR-4729, hsa-miR-2681-3p, hsa-miR-6858-5p, hsa-miR-744-5p,
hsa-miR-367-5p, hsa-miR-548ae-5p, hsa-miR-298, hsa-let-7b-5p, hsa-miR-106b-5p, hsa-miR-367-3p, hsa-miR-617, hsa-miR-186-5p, hsa-miR-320a-3p, hsa-miR-4429, hsa-miR-548ay-5p, hsa-miR-548ao-5p, hsa-miR-4652-3p, hsa-miR-548w, hsa-miR-526b-3p, hsa-miR-1245b-3p, hsa-miR-92a-3p, hsa-miR-6884-5p, hsa-miR-429, hsa-miR-493-3p, hsa-miR-4451, hsa-miR-548j-5p, hsa-miR-1226-3p, hsa-miR-877-3p, hsa-miR-412-3p,
hsa-miR-548z, hsa-miR-1252-3p, hsa-miR-450a-2-3p, hsa-miR-195-5p, hsa-miR-6505-3p, hsa-miR-520h, hsa-miR-525-5p, hsa-miR-6831-5p, hsa-miR-146b-5p, hsa-miR-5047, hsa-miR-17-5p
